Organism: Homo sapiens
Source: Harmonizome dataset GO Biological Process Annotations 2015
Set type: biological process

Genes (50):
SOX11, GLMN, BTLA, TNFRSF13B, PELI1, IDO1, IL20RB, SFTPD, LILRB1, ERBB2, CD276, CD300A, XCL1, IHH, CEBPB, CASP3, SHH, IL10, PRNP, VSIR, PAWR, ATM, PDCD1LG2, GAL, PRDM1,
IL2RA, HLA-G, FOXP3, PDE5A, FOXJ1, CTLA4, RC3H1, LRRC32, MNDA, TGFB1, TNFRSF14, PTPN6, BTN2A2, TNFRSF21, NDFIP1, VSIG4, CBLB, IL2, CD274, DLG1, LYN, ITCH, SCGB1A1, LST1, BMP4

Gene list: negative regulation of mononuclear cell proliferation
Any process that stops, prevents, or reduces the frequency, rate or extent of mononuclear cell proliferation. (Gene Ontology, GO_0032945)
Link: http://amigo.geneontology.org/amigo/term/GO:0032945
